Gene set: Human papillomavirus 98 E2 protein (gene: E2)
Species: Homo sapiens
Database: Enrichr library Virus-Host PPI P-HIPSTer 2020
Set type: human proteins that interact, or are predicted to interact, with a virus or viral protein
Resource: http://phipster.org/

Genes (35):
- ARHGEF4 (Rho guanine nucleotide exchange factor 4)
- ATM (ATM serine/threonine kinase)
- BAG3 (BAG cochaperone 3)
- BRCA1 (BRCA1 DNA repair associated)
- BRD4 (bromodomain containing 4)
- BRDT (bromodomain testis associated)
- CD8A (CD8 subunit alpha)
- CDK2 (cyclin dependent kinase 2)
- CSNK2A1 (casein kinase 2 alpha 1)
- CTNNB1 (catenin beta 1)
- ELAVL1 (ELAV like RNA binding protein 1)
- ESR1 (estrogen receptor 1)
- GRB2 (growth factor receptor bound protein 2)
- GSK3B (glycogen synthase kinase 3 beta)
- HSP90AA1 (heat shock protein 90 alpha family class A member 1)
- ITGA4 (integrin subunit alpha 4)
- LILRB1 (leukocyte immunoglobulin like receptor B1)
- LRRK2 (leucine rich repeat kinase 2)
- NPM1 (nucleophosmin 1)
- PFAS (phosphoribosylformylglycinamidine synthase)
- SFN (stratifin)
- SRC (SRC proto-oncogene, non-receptor tyrosine kinase)
- STAT1 (signal transducer and activator of transcription 1)
- STAT3 (signal transducer and activator of transcription 3)
- SUMO2 (small ubiquitin like modifier 2)
- SYVN1 (synoviolin 1)
- TRIB3 (tribbles pseudokinase 3)
- U2AF2 (U2 small nuclear RNA auxiliary factor 2)
- UBC (ubiquitin C)
- YWHAB (tyrosine 3-monooxygenase/tryptophan 5-monooxygenase activation protein beta)
- YWHAE (tyrosine 3-monooxygenase/tryptophan 5-monooxygenase activation protein epsilon)
- YWHAG (tyrosine 3-monooxygenase/tryptophan 5-monooxygenase activation protein gamma)
- YWHAH (tyrosine 3-monooxygenase/tryptophan 5-monooxygenase activation protein eta)
- YWHAQ (tyrosine 3-monooxygenase/tryptophan 5-monooxygenase activation protein theta)
- YWHAZ (tyrosine 3-monooxygenase/tryptophan 5-monooxygenase activation protein zeta)
